Set: PMC4378994-pone.0116668.s005.xlsx-moR103 Vs Neg1 592 Genes down-Symbol
Species: Homo sapiens
Database: Enrichr library Rummagene signatures
Study: PMC4378994
Set type: gene sets mined from supplementary tables of open-access papers
Resource: https://rummagene.com/

Labelled down (390):
AAMDC, ACOT13, AHNAK, AK2, ALDH4A1, ANAPC11, ANG, ANTKMT, ARSB, ATOX1, ATP2B4, ATP5F1D, ATP5F1E, ATP5F1EP2, ATP5IF1, ATP5MC1, ATP5ME, ATP5MF, ATP5MJ, ATP5PF, ATP6V1F, ATRAID, AURKAIP1, BLOC1S1, BLVRA,
BOLA2, BOLA2B, BOLA3, BUD23, CALR, CARHSP1, CBR3, CCDC167, CCDC28B, CCDC34, CCL2, CDC26, CDKN3, CENPW, CFAP68, CFD, CHCHD10, CHCHD5, CHIC2, CHMP2A, CIAO1, CIAO2B, CISD1, CKLF, CKS1B,
CKS2, CLEC11A, CLEC2D, CLEC3B, CLSTN1, CMC2, CMTM6, CNIH4, CNPY2, COA3, COMMD1, COMMD4, COMMD7, COMMD8, COPRS, COPZ2, COX14, COX16, COX17, COX6A1, COX7A1, COX7B, CRIP1, CRIP2, CRIPT,
CSTF3, CTCFL, CTHRC1, CUTA, CYBA, CYP26B1, CYP4V2, DBI, DCTN3, DCTN6, DCTPP1, DDT, DDTL, DEF8, DESI1, DNLZ, DNPH1, DNTTIP1, DPM3, DPY30, DR1, DRAP1, DYNLL2, DYNLRB1, DYNLT2B,
DYRK4, EBPL, EDF1, EIF1AX, EIF1AY, EIF3K, ELOC, EMC6, ENY2, ERH, ERLIN2, ETFB, EXOSC1, FABP5, FABP5P3, FAM43A, FBL, FDX2, FIS1, FKBP2, FKBP3, FLYWCH2, FXYD5, G3BP1, GAMT,
GEMIN6, GLRX, GNG5, GNG5B, GTF2A2, GTF2H5, GTF3C6, H2AC18, H2AC19, H2AJ, HACD1, HCFC1R1, HIGD2A, HIGD2B, HINT2, HSPB3, HSPE1, IFI27, IFI27L1, IFI27L2, IFITM1, IFITM3, IFTAP, IKBIP, ISG15,
ITGAE, KRT10, LAGE3, LAMA5, LAMTOR2, LAMTOR4, LAMTOR5, LARP6, LGALS3, LSM10, LSM2, LSM5, LSM7, LY6E, LY96, MAGOH, MCTS1, MCUB, MDK, MEA1, MED31, METTL5, MGLL, MGMT, MGST1,
MGST2, MICOS10-NBL1, MICOS13, MLLT11, MORN2, MOXD1, MPC2, MRPL11, MRPL14, MRPL17, MRPL18, MRPL20, MRPL21, MRPL22, MRPL23, MRPL24, MRPL27, MRPL33, MRPL36, MRPL40, MRPL41, MRPL51, MRPL53, MRPL54, MRPL55,
MRPS15, MRPS17, MRPS18C, MRPS24, MRPS33, MSRB2, MT1X, MT2A, MTCP1, MTERF1, MTHFS, MYL6B, NAA10, NAA38, NAXE, NBL1, NDUFA12, NDUFA13, NDUFA2, NDUFA6, NDUFA7, NDUFA8, NDUFAB1, NDUFAF2, NDUFB10,
NDUFB3, NDUFB6, NDUFB7, NDUFB9, NDUFC1, NDUFS4, NDUFS7, NEDD8, NENF, NES, NHP2, NME1-NME2, NME2, NME2P1, NME3, NME4, NPM3, NUDCD2, NUDT1, NUDT10, NUDT11, NXT1, OAF, OIP5, OLFML1,
PAXX, PCBD1, PDCD5, PDLIM7, PEG10, PHF5A, PHPT1, PIGP, PIN1, PLAC9, PLAUR, PLGRKT, PLP2, PNKD, PNPO, POLR1D, POLR1H, POLR2F, POLR2G, POLR2I, PON2, POP5, PPDPF, PPP1R14A, PRC1,
PRICKLE4, PRPF19, PRUNE2, PSMA3, PSMB10, PSMB9, PSME2, PTGIS, PTGS1, PTMS, PTTG1, PTTG2, PTTG3P, PXMP2, PYCARD, RAB13, RAB5IF, RABAC1, RASSF2, RBIS, RBX1, REEP5, RER1, REX1BD, RNASEK,
RNF181, RPA3, RPF2, RPL14, RPL29, RPL34, RPL39L, RPLP1, RPP21, RPP25L, RPP40, RPS15A, RPS21, RPS24, RPS26, RPS26P11, RPS7, S100A11, S100A13, S100A3, SCAND1, SDC4, SDF2L1, SELENOK, SELENOW,
SERF1A, SERF1B, SF3B5, SF3B6, SIVA1, SLC11A2, SMIM19, SNRNP25, SNRPB2, SNRPC, SNRPF, SNU13, SS18L2, SSBP1, STX8, SUN2, SUPT16H, SWI5, TAF10, TAP1, TBCB, THYN1, TIMM10, TIMM17B, TIMM23,
TIMM23B, TIMP3, TLCD5, TMEM126A, TMEM147, TMEM160, TMEM179B, TMEM205, TMEM256, TNFAIP6, TOMM5, TOMM6, TOP2A, TRAPPC1, TRAPPC2L, TRAPPC5, TRIOBP, TSPO, UBE2C, UBE2E1, UBE2L6, UBL5, UPF2, UQCC2, UQCR10,
UQCRB, UQCRH, UQCRHL, UROS, UXT, VAMP5, VKORC1, WASHC3, WDR83OS, YBEY, YIF1A, ZMAT2, ZMYM6, ZNF428, ZNHIT1
